Organism: Macaca mulatta
Source: Gene Ontology annotations
Aspect: cellular component
Evidence codes: IBA biological aspect of ancestor; IEA electronic annotation

Genes annotated directly (4):
- ASXL2 (ASXL transcriptional regulator 2): part of, IBA
- BAP1 (BRCA1 associated deubiquitinase 1): part of, IEA
- ASXL1 (ASXL transcriptional regulator 1): part of, IBA; IEA
- ASXL3 (ASXL transcriptional regulator 3): part of, IBA

GO term: PR-DUB complex
A multimeric protein complex that removes monoubiquitin from histone H2A. In Drosophila and mammals, the core of the complex is composed of Calypso/BAP1 and Asx/ASXL1, respectively.
Identifier: GO:0035517
Synonyms: Polycomb repressive deubiquitinase complex
Parent terms: is a PcG protein complex
